Leber congenital amaurosis
Homo sapiens, Enrichr library Rare Diseases GeneRIF Gene Lists

Set type: genes associated with a disease
Resource: https://www.ncbi.nlm.nih.gov/gene/about-generif

Genes (79):
MERTK LRAT RHO GNAT2 TULP1 NF1 OFD1 CHM OTX2 CEP290 PALS1 NRL IFT140 RPGRIP1 NMNAT1 PRPF31 SLC19A2 CNNM4 KCNJ13 RD3 FSCN2 CRB2 CABP4 RDH12 IMPDH1
NINL TUBB4B RPE65 MYO7A RPGR IFT38 AIPL1 OPN1MW TSC2 CCDC66 SPATA7 PCARE PNPLA6 USH2A NPHP4 CTNNA1 PRPH2 POC1B UBD CNGA3 MFRP BBS4 NXNL1 CRB1 PROM1
CDHR1 NUB1 ABCA4 GDF6 PAX6 AIP CYP4V2 ADAMTS18 PDC GUCA1B RP1 ENO2 GUCY2D IQCB1 ELOVL4 PDE6C CNGB3 CACNA1F RPGRIP1L NPHP3 LCA5 WDR19 CRX AHI1 OPN1LW
ALMS1 NEK4 CCT2 GUCA1A
